Gene list: MP_DECREASED_CIRCULATING_CHLORIDE_LEVEL
Species: Mus musculus
Database: MSigDB 2026.2.Mm, Mammalian Phenotype Ontology
Description: reduced chloride concentration in the blood
Exact source: MP:0003020

Members (78):
Eif4enif1, Spata31d1c, Acsm2, Foxo3, Ap4e1, Gipc3, Chn1, Tbc1d4, Slc12a1, 1700012B09Rik, Cul4a, Vsx1, Farsa, Hmbox1, Eif4g2, Asb1, Slc25a4, Cpe, Aqp1, Fgf23, Clcnkb, Tarbp1, Agpat1, Bsnd, Aadacl4,
Oxgr1, Apoc4, Rnf25, 1700029F12Rik, Prkab1, Rin3, Lepr, Rad21l, Psg25, Elk4, Wfdc18, Itgb8, Wwox, Ppp1r35, Rnf7, Adcy9, Cyp11b2, Zscan10, Wnk4, Skic2, Cstdc2, Krt1, Unc80, Gar1, Hsd11b2,
Proser2, Lrba, Hsd17b1, Hspa5, Nucks1, Pdgfd, Evc, Slc28a1, Phip, Slc38a4, Adad1, Ipp, Atp8b1, Zbtb24, Tmt1b, Stx19, Cdca8, Atf2, Cpa2, Slc25a47, Fam120c, Aldh16a1, Zfp644, Slc26a3, Kctd1,
Kmt2d, Abhd8, Btbd8
